Organism: Homo sapiens
Source: Enrichr library GO Biological Process 2026
Set type: genes annotated to a Gene Ontology biological process
Resource: http://www.geneontology.org/

Genes (137):
ABCC1 ABCD3 ABCG2 ACACA ACACB ACER1 ACLY ACSF3 ACSL1 ACSL4 ACSM1 ACSM2A ACSM2B ACSM3 ACSM4 ACSM5 ACSM6 ACSS2 AGPAT3 AGPAT4 AGPAT5 AGPS B3GNT5 BCKDK CBR4
CERS1 CERS2 CERS3 CERS4 CERS5 CERS6 CERT1 CLN8 CSNK1G2 CYP17A1 CYP19A1 CYP21A2 CYP51A1 DEGS1 DEGS2 DHRS11 DHRS7B ELOVL1 ELOVL2 ELOVL3 ELOVL4 ELOVL5 ELOVL6 ELOVL7 FA2H
FADS1 FAR1 FASN FDFT1 FDXR FITM1 FITM2 FLVCR1 GBA1 GBA2 GBGT1 GGPS1 GNPAT GPAT4 HACD1 HACD2 HACD3 HACD4 HMGCR HSD17B3 HSD17B8 HSD3B1 HSD3B2 HTD2 IDI1
IDI2 JMJD1C KDSR LIPC LIPG LPCAT1 LPL LSS MBOAT1 MCAT MFSD2B MLXIPL MLYCD MVD MVK NDUFAB1 OLAH ORMDL1 ORMDL2 ORMDL3 OXSM PCYT2 PDSS1 PDSS2 PEDS1
PEX7 PIP5K1A PLA2G1B PLD6 PNLIP PNLIPRP1 PNLIPRP2 PNLIPRP3 PPM1L PRKAA1 PRKAA2 PRKD1 PRKD2 PRKD3 PRLR RDH8 RICTOR SCCPDH SCP2 SELENOI SGMS1 SGMS2 SPHK1 SPHK2 SPNS2
SPTLC1 SPTLC2 SPTLC3 SPTSSA SPTSSB SREBF1 ST3GAL2 ST3GAL4 ST3GAL6 ST8SIA6 STAR XBP1

Set: Lipid Biosynthetic Process (GO:0008610)
